Gene list: GOBP_REGULATION_OF_COLLAGEN_METABOLIC_PROCESS
Species: Mus musculus
Database: MSigDB 2026.2.Mm, GO biological process
Description: regulation of collagen metabolic process
Exact source: GO:0010712

Members (68):
Ihh, Myb, Nr1h4, Mkx, Notch1, Adora2b, Il6ra, Suco, Nppc, Bmp4, Serpinb7, Arrb2, Tgfb3, Ager, Ltbp1, Vsir, Dicer1, Klf15, Cygb, Serpinf2, F2, Rgcc, Tnfrsf12a, Fn1, Ucn,
Itgb1, Ccl2, Inhba, Ciita, Scx, Fgfr3, Il10, Il18, Il10ra, Creb3l1, Idua, Emilin1, Ccn2, Wnt4, Cbx8, Serpine1, Cst3, Rapgef3, Rap1a, Uts2, Acvr1b, Larp6, Cyp7a1, Eng, Ppard,
Got1, F2r, Itga2, Ep300, Il6, Tgfb1, Ddr2, Retn, Pparg, Gli2, Pdgfrb, Prdx5, Mfap4, Pdgfb, Fap, Mrtfa, Errfi1, Vim
